Organism: Caenorhabditis elegans
Source: TransmiR v3, ChIP-seq

Level 1: binding at a predicted promoter (2):
cel-mir-249 cel-mir-356a

Transcription factor: ceh-16 (Homeobox protein engrailed-like ceh-16)
